Organism: Homo sapiens
Source: Probes & Drugs

Targets (19):
- ADORA3 (adenosine A3 receptor): cellular pActivity 4.78
- ALDH1A1 (aldehyde dehydrogenase 1 family member A1): biochemical pActivity 4.4
- ALOX15 (arachidonate 15-lipoxygenase): biochemical pActivity 4.79
- BCL2 (BCL2 apoptosis regulator): cellular pActivity 3.83
- BCL2L1 (BCL2 like 1): cellular pActivity 3.74
- FBXO3 (F-box protein 3): biochemical pActivity 5.5
- FOLK: biochemical pActivity 4.75
- HBB (hemoglobin subunit beta): biochemical pActivity 5.3
- HPGD (15-hydroxyprostaglandin dehydrogenase): biochemical pActivity 4.45
- IMPDH1 (inosine monophosphate dehydrogenase 1): inhibitor; drug target
- IMPDH2 (inosine monophosphate dehydrogenase 2): inhibitor; drug target
- MAPK3 (mitogen-activated protein kinase 3): biochemical pActivity 5.26
- PAX8 (paired box 8): cellular pActivity 5.93
- PPO2: biochemical pActivity 4.28
- PTGS1 (prostaglandin-endoperoxide synthase 1): biochemical pActivity 5.98; cellular pActivity 6.22
- REP: biochemical pActivity 6.15
- TP53 (tumor protein p53): biochemical pActivity 5.4
- USP2 (ubiquitin specific peptidase 2): inhibitor; covalent; biochemical pActivity 4.38
- XDH (xanthine dehydrogenase): biochemical pActivity 4.03

Compound: TIOGUANINE
